cytokine precursor processing
Rattus norvegicus, Gene Ontology annotations

The cleavage of a peptide bond in a precursor form of a cytokine, resulting in the mature (active) form of the cytokine.

Identifier: GO:0140447
Parent terms: is a signaling receptor ligand precursor processing; part of cytokine production
Aspect: biological process
Evidence codes: IEA electronic annotation; ISO sequence orthology; ISS sequence or structural similarity

Genes annotated directly (5):
- Casp1 (caspase 1): involved in, ISO
- Adam17 (ADAM metallopeptidase domain 17): involved in, ISO
- Pcsk5 (proprotein convertase subtilisin/kexin type 5): involved in, ISO
- Furin (furin (paired basic amino acid cleaving enzyme)): involved in, ISS; ISO
- Cma1 (chymase 1): involved in, IEA; ISO
